Organism: Gallus gallus
Source: Gene Ontology annotations
Aspect: biological process
Evidence codes: IBA biological aspect of ancestor; IEA electronic annotation

Genes annotated directly (6):
- LMOD3 (leiomodin 3): involved in, IEA
- MYH7 (myosin, heavy chain 7, cardiac muscle, beta): involved in, IEA
- MYLK2 (myosin light chain kinase 2): involved in, IBA; IEA
- RYR2 (ryanodine receptor 2): involved in, IBA
- RYR3 (ryanodine receptor 3): involved in, IBA
- VPS54 (VPS54 subunit of GARP complex): involved in, IEA

Further genes annotated to more specific terms (47):
- CACNA2D1 (calcium voltage-gated channel auxiliary subunit alpha2delta 1)
- DMD (dystrophin)
- MYL3 (myosin, light chain 3, alkali; ventricular, skeletal, slow)
- CACNB2 (calcium voltage-gated channel auxiliary subunit beta 2)
- KCNE5 (potassium voltage-gated channel subfamily E regulatory subunit 5)
- SNTA1 (syntrophin alpha 1)
- P02610
- KCNQ1 (potassium voltage-gated channel subfamily Q member 1)
- TNNC2 (troponin C2, fast skeletal type)
- KCNE3 (potassium voltage-gated channel subfamily E regulatory subunit 3)
- TNNI3 (troponin I type 3 (cardiac))
- ATP1B1 (ATPase Na+/K+ transporting subunit beta 1)
- CACNA1C (calcium voltage-gated channel subunit alpha1 C)
- GSN (gelsolin)
- PKP2 (plakophilin 2)
- KCNE4 (potassium voltage-gated channel subfamily E regulatory subunit 4)
- A0A8V1A1B4
- ANK2 (ankyrin 2)
- SCN4B (sodium voltage-gated channel beta subunit 4)
- CHRND (cholinergic receptor nicotinic delta subunit)
- CASQ2 (calsequestrin 2)
- TNNT3 (troponin T3, fast skeletal type)
- TNNI2 (troponin I2, fast skeletal type)
- KCNE2 (potassium voltage-gated channel subfamily E regulatory subunit 2)
- KCNJ8 (Potassium inwardly rectifying channel subfamily J member 8)
- TNNT2 (troponin T2, cardiac type)
- CSRP3 (cysteine and glycine rich protein 3)
- CACNA1D (calcium voltage-gated channel subunit alpha1 D)
- GPD1L (glycerol-3-phosphate dehydrogenase 1 like)
- DLG1 (discs large MAGUK scaffold protein 1)
- MYL4 (myosin, light chain 4, alkali; atrial, embryonic)
- STAC (SH3 and cysteine rich domain)
- KCNH2 (potassium voltage-gated channel subfamily H member 2)
- A0A8V0ZUU8
- MYL2 (myosin, light chain 2, regulatory, cardiac, slow)
- KCNJ2 (Potassium inwardly rectifying channel subfamily J member 2)
- TNNC1 (troponin C1, slow skeletal and cardiac type)
- CHRNG (cholinergic receptor nicotinic gamma subunit)
- KCNJ5 (Potassium inwardly rectifying channel subfamily J member 5)
- TCAP (titin-cap)
- GRK2 (G protein-coupled receptor kinase 2)
- MB (myoglobin)
- TPM1 (tropomyosin 1)
- CHRNA1 (cholinergic receptor nicotinic alpha 1 subunit)
- SYNM (synemin)
- LOC107050760
- KCNE1 (potassium voltage-gated channel subfamily E regulatory subunit 1)

GO term: striated muscle contraction
A process in which force is generated within striated muscle tissue, resulting in the shortening of the muscle. Force generation involves a chemo-mechanical energy conversion step that is carried out by the actin/myosin complex activity, which generates force through ATP hydrolysis. Striated muscle is a type of muscle in which the repeating units (sarcomeres) of the contractile myofibrils are arranged in registry throughout the cell, resulting in transverse or oblique striations observable at the level of the light microscope.
Identifier: GO:0006941
Synonyms: sarcomeric muscle contraction
Parent terms: is a muscle contraction
Child terms with annotated genes: skeletal muscle contraction (13); cardiac muscle contraction (40)
